microRNA set: regulation of androgen receptor signaling pathway
Species: Homo sapiens
Database: miEAA, miRPathDB GO Biological process mature

microRNAs (7):
hsa-miR-181a-5p, hsa-miR-133b, hsa-miR-181b-5p, hsa-miR-2277-5p, hsa-miR-9-5p, hsa-miR-22-3p, hsa-miR-34a-3p
